RWDD3 (Homo sapiens): relations recorded in MSigDB transcription factor motif sets

RWDD3 has its expression controlled by FOXO4; HOXA4; MEF2A; NR1H4; STAT5A; STAT6; VSX1.